Organism: Homo sapiens
Source: miEAA, miRPathDB GO Biological process mature

microRNAs (1):
hsa-miR-19b-3p

microRNA set: histone H4-K20 trimethylation
